# MP_IMPAIRED_SWIMMING

Organism: Mus musculus
Source: MSigDB 2026.2.Mm, Mammalian Phenotype Ontology

reduced ability or inability to swim

Members (80):
- Anapc7 (anaphase promoting complex subunit 7)
- Ankfn1 (ankyrin-repeat and fibronectin type III domain containing 1)
- Ap1g1 (adaptor protein complex AP-1, gamma 1 subunit)
- App (amyloid beta precursor protein)
- Arsa (arylsulfatase A)
- Atg4b (autophagy related 4B, cysteine peptidase)
- Atp2b2 (ATPase, Ca++ transporting, plasma membrane 2)
- Bloc1s5 (biogenesis of lysosomal organelles complex-1, subunit 5, muted)
- Bloc1s6 (biogenesis of lysosomal organelles complex-1, subunit 6, pallidin)
- Cachd1 (cache domain containing 1)
- Cacna1a (calcium channel, voltage-dependent, P/Q type, alpha 1A subunit)
- Cacng2 (calcium channel, voltage-dependent, gamma subunit 2)
- Cdh23 (cadherin related 23 (otocadherin))
- Chd7 (chromodomain helicase DNA binding protein 7)
- Clic5 (chloride intracellular channel 5)
- Cntnap1 (contactin associated protein-like 1)
- Cyba (cytochrome b-245, alpha polypeptide)
- Dbnl (drebrin-like)
- Dmrt3 (doublesex and mab-3 related transcription factor 3)
- Dock3 (dedicator of cyto-kinesis 3)
- Dscam (DS cell adhesion molecule)
- Espn (espin)
- Foxi1 (forkhead box I1)
- Gabrb3 (GABRB3, gamma-aminobutyric acid type A receptor subunit beta 3)
- Git1 (GIT ArfGAP 1)
- Glrb (glycine receptor, beta subunit)
- Grm8 (glutamate receptor, metabotropic 8)
- Grxcr1 (glutaredoxin, cysteine rich 1)
- Hcn2 (hyperpolarization-activated, cyclic nucleotide-gated K+ 2)
- Hgs (HGF-regulated tyrosine kinase substrate)
- Ift56 (intraflagellar transport 56)
- Kcna1 (potassium voltage-gated channel, shaker-related subfamily, member 1)
- Kcne1 (potassium voltage-gated channel, Isk-related subfamily, member 1)
- Kcnma1 (potassium large conductance calcium-activated channel, subfamily M, alpha member 1)
- Kcnq1 (potassium voltage-gated channel, subfamily Q, member 1)
- Lama4 (laminin, alpha 4)
- Lamb1 (laminin B1)
- Lhfpl5 (lipoma HMGIC fusion partner-like 5)
- Lsamp (limbic system-associated membrane protein)
- Lyst (lysosomal trafficking regulator)
- Marveld1 (MARVEL (membrane-associating) domain containing 1)
- Mcoln3 (mucolipin 3)
- Mpz (myelin protein zero)
- Myo15a (myosin XVA)
- Myo6 (myosin VI)
- Myo7a (myosin VIIA)
- Ndufs4 (NADH:ubiquinone oxidoreductase core subunit S4)
- Nox3 (NADPH oxidase 3)
- Nptn (neuroplastin)
- Nrep (neuronal regeneration related protein)
- Otog (otogelin)
- Otop1 (otopetrin 1)
- Pah (phenylalanine hydroxylase)
- Pcdh15 (protocadherin 15)
- Pjvk (pejvakin)
- Pou3f4 (POU domain, class 3, transcription factor 4)
- Pou4f3 (POU domain, class 4, transcription factor 3)
- Ptprd (protein tyrosine phosphatase receptor type D)
- Rps9 (ribosomal protein S9)
- S1pr2 (sphingosine-1-phosphate receptor 2)
- Sez6 (seizure related gene 6)
- Slc25a13 (solute carrier family 25 (mitochondrial carrier, adenine nucleotide translocator), member 13)
- Slc25a32 (solute carrier family 25, member 32)
- Slc26a4 (solute carrier family 26, member 4)
- Slc30a4 (solute carrier family 30 (zinc transporter), member 4)
- Slc6a8 (solute carrier family 6 (neurotransmitter transporter, creatine), member 8)
- Sox2 (SRY (sex determining region Y)-box 2)
- Sox9 (SRY (sex determining region Y)-box 9)
- Spred1 (sprouty protein with EVH-1 domain 1, related sequence)
- Tbx10 (T-box 10)
- Tmie (transmembrane inner ear)
- Tmprss3 (transmembrane protease, serine 3)
- Tnc (tenascin C)
- Ush1c (USH1 protein network component harmonin)
- Ush1g (USH1 protein network component sans)
- Wfs1 (wolframin ER transmembrane glycoprotein)
- Whrn (whirlin)
- Wnt1 (WNT family member 1)
- Zdhhc17 (zinc finger, DHHC domain containing 17)
- Zpld1 (zona pellucida like domain containing 1)

Exact source: MP:0001522
